Relations of Homo sapiens KRT8P3 in curated interaction databases, through Pathway Commons

KRT8P3 interacts with LINC01554 (BioGRID) [PMID 30809309].